Pancreas-L1-immune
Homo sapiens, Enrichr library Azimuth 2023

Set type: marker genes of a cell type
Resource: https://azimuth.hubmapconsortium.org/

Genes (9):
- APOE (apolipoprotein E)
- C1QB (complement C1q B chain)
- C1QC (complement C1q C chain)
- FCER1G (Fc epsilon receptor Ig)
- HLA-DRA (major histocompatibility complex, class II, DR alpha)
- LAPTM5 (lysosomal protein transmembrane 5)
- SDS (serine dehydratase)
- SRGN (serglycin)
- TYROBP (transmembrane immune signaling adaptor TYROBP)
